GO term: beta-1 adrenergic receptor binding
Species: Homo sapiens
Database: Gene Ontology annotations
Description: Binding to a beta-1 adrenergic receptor.
Identifier: GO:0031697
Parent terms: is a adrenergic receptor binding
Aspect: molecular function
Evidence codes: IBA biological aspect of ancestor; IDA direct assay; IPI physical interaction; ISS sequence or structural similarity

Genes annotated directly (3):
- DLG4 (discs large MAGUK scaffold protein 4): enables, ISS
- MAGI2 (membrane associated guanylate kinase, WW and PDZ domain containing 2): enables, IPI with ADRB1 PMID:11526121; IBA
- RAPGEF2 (Rap guanine nucleotide exchange factor 2): enables, IDA PMID:12391161
